Relations of Homo sapiens PXDC1 in MSigDB transcription factor motif sets, through Pathway Commons

PXDC1 has its expression controlled by VSX1.